PMC11313175__F2
Homo sapiens, Harmonizome dataset PFOCR Pathway Figure Associations 2024

RNA methylation in the development of muscle and fat in livestock (Pathway Figure Optical Character Recognition, )

Study: PMC11313175
Link: https://pfocr.wikipathways.org/figures/PMC11313175__F2.html
Set type: pathway
Association: protein-pathway associations extracted from figures in published literature
Measurement: association by literature curation

Genes (7):
- EBP (EBP cholestenol delta-isomerase)
- GADD45B (growth arrest and DNA damage inducible beta)
- JAK1 (Janus kinase 1)
- JAK2 (Janus kinase 2)
- MEF2C (myocyte enhancer factor 2C)
- STAT3 (signal transducer and activator of transcription 3)
- TG (thyroglobulin)
